Organism: Rattus norvegicus
Source: miRDB v6.0
Method: targets predicted by MirTarget, scored from 50 to 100; a score above 80 is most likely real

Predicted targets, score 80 to 90 (4):
- Efcab3 (EF-hand calcium binding domain 3)
- Klk11 (kallikrein related-peptidase 11)
- Ubr4 (ubiquitin protein ligase E3 component n-recognin 4)
- Zfp180 (zinc finger protein 180)

microRNA: rno-miR-802-3p
